Disease: aortic valve disease 2
Species: Homo sapiens
Database: GenCC gene-disease validity submissions
Identifier: MONDO:0013902

Genes (1):
- SMAD6 (SMAD family member 6): moderate (autosomal dominant, Ambry Genetics); limited (unknown, Labcorp Genetics (formerly Invitae)) PMID:10655064 PMID:22275001; limited (autosomal dominant, PanelApp Australia) PMID:22275001 PMID:27606499
